Organism: Homo sapiens
Source: Human Protein Atlas

Genes (7):
- IQCB1 (IQ motif containing B1)
- IFT54 (intraflagellar transport 54)
- CEP290 (centrosomal protein 290)
- WDR19 (WD repeat domain 19)
- NPHP1 (nephrocystin 1)
- NPHP4 (nephrocystin 4)
- SDCCAG8 (SHH signaling and ciliogenesis regulator SDCCAG8)

Gene class: Senior-Loken syndrome
